NDST2 (Homo sapiens): relations recorded in MSigDB transcription factor motif sets

NDST2 has its expression controlled by AR; CEBPG; FOXA1; GATA1; HNF1A; HNF4A; LEF1; MAZ; MECOM; MEF2A; MYB; NF1; NR3C1; PGR; PITX2; REPIN1; SOX9; SP1; STAT3; TCF12; TFAP4.